# osmotic stress resistance: absent (potassium chloride)

Organism: Saccharomyces cerevisiae S288C
Source: Saccharomyces Genome Database phenotype annotations

Genes whose perturbation gives this phenotype (2):
- OPY2 (Opy2p): null, classical genetics PMID:31940256
- STE50 (Ste50p): null, classical genetics PMID:31940256

Parent terms: is a osmotic stress resistance: absent
